# L3MBTL2

Organism: Homo sapiens
Source: Harmonizome dataset Pathway Commons Protein-Protein Interactions
Set type: interacting protein
Association: protein-protein associations from low-throughput or high-throughput protein-protein interaction data
Measurement: association by data aggregation

l(3)mbt-like 2 (Drosophila).  (NCBI Entrez Gene Database, 83746)

Genes (27):
- LIN37 (lin-37 DREAM MuvB core complex component)
- H3C2 (H3 clustered histone 2)
- PHF10 (PHD finger protein 10)
- SMARCAD1 (SNF2 related chromatin remodeling ATPase with DExD box 1)
- RB1 (RB transcriptional corepressor 1)
- H3-4 (H3.4 histone, cluster member)
- YAF2 (YY1 associated factor 2)
- MYBL2 (MYB proto-oncogene like 2)
- E2F6 (E2F transcription factor 6)
- SUMO2 (small ubiquitin like modifier 2)
- PIAS1 (protein inhibitor of activated STAT 1)
- E2F3 (E2F transcription factor 3)
- LIN9 (lin-9 DREAM MuvB core complex component)
- HDAC3 (histone deacetylase 3)
- RNF2 (ring finger protein 2)
- RBBP4 (RB binding protein 4, chromatin remodeling factor)
- SUMO1 (small ubiquitin like modifier 1)
- MPP3 (MAGUK p55 scaffold protein 3)
- MEAF6 (MYST/Esa1 associated factor 6)
- LIN52 (lin-52 DREAM MuvB core complex component)
- STAM2 (signal transducing adaptor molecule 2)
- PCGF6 (polycomb group ring finger 6)
- RYBP (RING1 and YY1 binding protein)
- H4C6 (H4 clustered histone 6)
- MYBL1 (MYB proto-oncogene like 1)
- LIN54 (lin-54 DREAM MuvB core complex component)
- CBX3 (chromobox 3)

Link: http://www.ncbi.nlm.nih.gov/gene/83746
